Inflammatory dendritic cell, Kidney
Homo sapiens, CellMarker 2.0

Papers: A Novel Inflammatory Dendritic Cell That Is Abundant and Contiguous to T Cells in the Kidneys of Patients With Lupus Nephritis. Frontiers in immunology 2021 (PMID 33659005)
Tissue: Kidney
Condition: normal

Marker genes (7):
- CD14 (CD14 molecule): experiment (PMID 33659005)
- CD163 (CD163 molecule): experiment (PMID 33659005)
- CD209 (CD209 molecule): reported as DC-SIGN; experiment (PMID 33659005)
- FCGR1A (Fc gamma receptor Ia): reported as CD64; experiment (PMID 33659005)
- FcRγ: experiment (PMID 33659005)
- ITGAX (integrin subunit alpha X): experiment (PMID 33659005)
- SIRPα: experiment (PMID 33659005)
